Organism: Homo sapiens
Source: Enrichr library Rummagene signatures
Set type: gene sets mined from supplementary tables of open-access papers
Resource: https://rummagene.com/

Labelled down (11):
SLC38A1, GABRA1, CHN2, CAMK2B, GSG1, GRM6, NEUROD4, CADPS, CA10, LRTM1, TMEM215

Set: PMC8329233-41598 2021 95122 MOESM17 ESM.xlsx-Bipolar Down-Gene
Study: PMC8329233
